Organism: Gallus gallus
Source: Gene Ontology annotations
Aspect: biological process
Evidence codes: IEA electronic annotation

Genes annotated directly (1):
- DHX36 (DEAH-box helicase 36): involved in, IEA

Further genes annotated to more specific terms (2):
NUDT21, PPP1R36

GO term: positive regulation of hematopoietic progenitor cell differentiation
Any process that activates or increases the frequency, rate or extent of hematopoietic progenitor cell differentiation.
Identifier: GO:1901534
Synonyms: activation of haematopoietic progenitor cell differentiation; activation of haemopoietic progenitor cell differentiation; positive regulation of haematopoietic progenitor cell differentiation; positive regulation of haemopoietic progenitor cell differentiation; positive regulation of hemopoietic progenitor cell differentiation; up regulation of haematopoietic progenitor cell differentiation
Parent terms: is a positive regulation of cell differentiation; is a regulation of hematopoietic progenitor cell differentiation
Regulates: positively regulates hematopoietic progenitor cell differentiation
Child terms with annotated genes: positive regulation of lymphoid progenitor cell differentiation (2)
